# Axenfeld Anomaly

Organism: Homo sapiens
Source: Enrichr library GeDiPNet 2023
Set type: genes associated with a disease
Resource: http://gedipnet.bicnirrh.res.in/

Genes (14):
- COL4A1 (collagen type IV alpha 1 chain)
- JAG1 (jagged canonical Notch ligand 1)
- WHCR (Wolf-Hirschhorn syndrome)
- PIK3R1 (phosphoinositide-3-kinase regulatory subunit 1)
- NSD2 (nuclear receptor binding SET domain protein 2)
- PITX2 (paired like homeodomain 2)
- FOXC1 (forkhead box C1)
- CTBP1 (C-terminal binding protein 1)
- LETM1 (leucine zipper and EF-hand containing transmembrane protein 1)
- ADAMTSL1 (ADAMTS like 1)
- IGF1R (insulin like growth factor 1 receptor)
- CPLX1 (complexin 1)
- FGFRL1 (fibroblast growth factor receptor like 1)
- PAX6 (paired box 6)
